# transmembrane receptor protein tyrosine kinase signaling pathway (GO:0007169)

Organism: Drosophila melanogaster
Source: FlyEnrichr library GO Biological Process 2018
Set type: genes annotated to a Gene Ontology biological process

Genes (92):
- Abl (Abl tyrosine kinase)
- Ack (Activated Cdc42 kinase)
- Akt (Akt kinase)
- bnl (branchless)
- Btk (Bruton tyrosine kinase)
- btl (breathless)
- CG15529 (uncharacterized protein)
- CG41520 (uncharacterized protein)
- chico (chico)
- clos (closca)
- cnk (connector enhancer of ksr)
- Crk (Crk oncogene)
- Csk (C-terminal Src kinase)
- csw (corkscrew)
- Dab (Disabled)
- dos (daughter of sevenless)
- drk (downstream of receptor kinase)
- Dsor1 (Downstream of raf1)
- Eph (Eph receptor tyrosine kinase)
- Ephrin (ephrin)
- FER (FER tyrosine kinase)
- fog (folded gastrulation)
- foxo (forkhead box, sub-group O)
- gt (giant)
- hb (hunchback)
- hkb (huckebein)
- Hrs (Hepatocyte growth factor regulated tyrosine kinase substrate)
- Hsp83 (Heat shock protein 83)
- htl (heartless)
- Ilp1 (Insulin-like peptide 1)
- Ilp2 (Insulin-like peptide 2)
- Ilp3 (Insulin-like peptide 3)
- Ilp4 (Insulin-like peptide 4)
- Ilp5 (Insulin-like peptide 5)
- Ilp6 (Insulin-like peptide 6)
- Ilp7 (Insulin-like peptide 7)
- Ilp8 (Insulin-like peptide 8)
- InR (Insulin-like receptor)
- knk (knickkopf)
- ksr (kinase suppressor of ras)
- lin (lines)
- Lnk (Lnk)
- mask (multiple ankyrin repeats single KH domain)
- msk (moleskin)
- Myc (Myc)
- p130CAS (p130CAS)
- Pdk1 (Phosphoinositide-dependent kinase 1)
- peb (pebbled)
- Pi3K21B (Pi3K21B)
- Pi3K92E (Phosphatidylinositol 3-kinase 92E)
- pnt (pointed)
- Ptth (Prothoracicotropic hormone)
- Pvf1 (PDGF- and VEGF-related factor 1)
- Pvf2 (PDGF- and VEGF-related factor 2)
- Pvf3 (PDGF- and VEGF-related factor 3)
- Pvr (PDGF- and VEGF-receptor related)
- pyr (pyramus)
- Raf (Raf oncogene)
- raptor (raptor)
- Ras85D (Ras oncogene at 85D)
- RasGAP1 (Ras GTPase activating protein 1)
- Reph (Regulator of eph expression)
- Rheb (Ras homolog enriched in brain)
- rictor (rapamycin-insensitive companion of Tor)
- rl (rolled)
- S6k (Ribosomal protein S6 kinase)
- sev (sevenless)
- sfl (sulfateless)
- sgl (sugarless)
- Shc (SHC-adaptor protein)
- Sik3 (Salt-inducible kinase 3)
- sima (similar)
- smal (smoke alarm)
- sog (short gastrulation)
- Sos (Son of sevenless)
- Src42A (Src oncogene at 42A)
- Src64B (Src oncogene at 64B)
- stumps (stumps)
- sty (sprouty)
- tgo (tango)
- ths (thisbe)
- Tie (Tie-like receptor tyrosine kinase)
- tld (tolloid)
- tll (tailless)
- mTor (mechanistic Target of rapamycin)
- tor (torso)
- trk (trunk)
- tsg (twisted gastrulation)
- tsl (torso-like)
- tup (tailup)
- ush (u-shaped)
- Wsck (wsck)
